# natural killer cell inhibitory signaling pathway

Organism: Homo sapiens
Source: Gene Ontology annotations
Aspect: biological process
Evidence codes: IBA biological aspect of ancestor; IDA direct assay; IMP mutant phenotype

The series of molecular signals initiated by an extracellular ligand binding to a receptor on the surface of a natural killer cell capable of inhibiting an immune effector process contributing to an immune response.

Genes annotated directly (3):
- CLEC12B (C-type lectin domain family 12 member B): involved in, IMP PMID:17562706; IBA
- KIR2DL1 (killer cell immunoglobulin like receptor, two Ig domains and long cytoplasmic tail 1): involved in, IDA PMID:18604210
- KLRC1 (killer cell lectin like receptor C1): involved in, IDA PMID:9485206; IBA

Identifier: GO:0002769
Synonyms: natural killer cell inhibitory signalling pathway; NK cell inhibitory signaling pathway
Parent terms: is a immune response-inhibiting cell surface receptor signaling pathway
